ANTITHROMBIN III
Homo sapiens, Harmonizome dataset DGIdb Drug Targets 2026

Link: https://dgidb.org/results?searchType=drug&searchTerms=ANTITHROMBIN III
Set type: drug
Association: protein-drug associations by data aggregation and curation
Measurement: association by data aggregation

Genes (9):
- F12 (coagulation factor XII)
- C1S (complement C1s)
- KLKB1 (kallikrein B1)
- F11 (coagulation factor XI)
- F7 (coagulation factor VII)
- F9 (coagulation factor IX)
- PLG (plasminogen)
- F2 (coagulation factor II, thrombin)
- F10 (coagulation factor X)
